Cell type: Glial cells, NA
Species: Mus musculus
Database: singleCellBase
Papers: Regenerative potential of prostate luminal cells revealed by single-cell analysis
Tissue: NA

Markers, PMID 32355025 (1):
Sox10
